chondroitin 6-sulfotransferase activity
Xenopus laevis, Gene Ontology annotations

Catalysis of the reaction: 3'-phosphoadenosine 5'-phosphosulfate + chondroitin = adenosine 3',5'-bisphosphate + chondroitin 6'-sulfate.

Identifier: GO:0008459
Synonyms: chondroitin 6-sulphotransferase activity
Parent terms: is a chondroitin sulfotransferase activity
Aspect: molecular function
Evidence codes: IEA electronic annotation

Genes annotated directly (1):
- chst3.L (carbohydrate (chondroitin 6) sulfotransferase 3 L homeolog): enables, IEA
